Gene list: Progenitor cell:Undefined
Species: Homo sapiens
Database: Enrichr library CellMarker Augmented 2021
Set type: marker genes of a cell type
Resource: http://biocc.hrbmu.edu.cn/CellMarker/

Genes (103):
- EIF4A1 (eukaryotic translation initiation factor 4A1)
- PROCR (protein C receptor)
- ARF4 (ARF GTPase 4)
- SLC1A5 (solute carrier family 1 member 5)
- RPN2 (ribophorin II)
- GAPDH (glyceraldehyde-3-phosphate dehydrogenase)
- SHMT2 (serine hydroxymethyltransferase 2)
- NME2 (NME/NM23 nucleoside diphosphate kinase 2)
- NPM1 (nucleophosmin 1)
- TK1 (thymidine kinase 1)
- TXNDC5 (thioredoxin domain containing 5)
- PSMB5 (proteasome 20S subunit beta 5)
- XRCC6 (X-ray repair cross complementing 6)
- IFRD2 (interferon related developmental regulator 2)
- CCDC51 (coiled-coil domain containing 51)
- TUBA1C (tubulin alpha 1c)
- SIGMAR1 (sigma receptor chaperone 1)
- PDIA4 (protein disulfide isomerase family A member 4)
- TOMM34 (translocase of outer mitochondrial membrane 34)
- KDELR2 (KDEL endoplasmic reticulum protein retention receptor 2)
- CDC20 (cell division cycle 20)
- MRPL17 (mitochondrial ribosomal protein L17)
- BYSL (bystin like)
- SNRPB (small nuclear ribonucleoprotein polypeptides B and B1)
- TXN (thioredoxin)
- TNFRSF12A (TNF receptor superfamily member 12A)
- SLC35B2 (solute carrier family 35 member B2)
- GANAB (glucosidase II alpha subunit)
- CCDC86 (coiled-coil domain containing 86)
- DDOST (dolichyl-diphosphooligosaccharide--protein glycosyltransferase non-catalytic subunit)
- RCC1 (regulator of chromosome condensation 1)
- PRDX4 (peroxiredoxin 4)
- SEC61A1 (SEC61 translocon subunit alpha 1)
- KPNA2 (karyopherin subunit alpha 2)
- LRRC59 (leucine rich repeat containing 59)
- STT3A (STT3 oligosaccharyltransferase complex catalytic subunit A)
- RCN1 (reticulocalbin 1)
- SHC1 (SHC adaptor protein 1)
- IARS2 (isoleucyl-tRNA synthetase 2, mitochondrial)
- GSS (glutathione synthetase)
- POLD2 (DNA polymerase delta 2, accessory subunit)
- CEP55 (centrosomal protein 55)
- PSMD2 (proteasome 26S subunit ubiquitin receptor, non-ATPase 2)
- PHB1 (prohibitin 1)
- SLC39A1 (solute carrier family 39 member 1)
- PDIA3 (protein disulfide isomerase family A member 3)
- MARVELD1 (MARVEL domain containing 1)
- PDIA6 (protein disulfide isomerase family A member 6)
- PRDX1 (peroxiredoxin 1)
- EIF5A (eukaryotic translation initiation factor 5A)
- HSPA5 (heat shock protein family A (Hsp70) member 5)
- IRAK1 (interleukin 1 receptor associated kinase 1)
- ALCAM (activated leukocyte cell adhesion molecule)
- NPM3 (nucleophosmin/nucleoplasmin 3)
- RRP9 (ribosomal RNA processing 9, U3 small nucleolar RNA binding protein)
- METTL1 (methyltransferase 1, tRNA methylguanosine)
- SLC35F2 (solute carrier family 35 member F2)
- ACLY (ATP citrate lyase)
- DOLK (dolichol kinase)
- CALR (calreticulin)
- SLC39A7 (solute carrier family 39 member 7)
- EIF6 (eukaryotic translation initiation factor 6)
- PCNA (proliferating cell nuclear antigen)
- P4HB (prolyl 4-hydroxylase subunit beta)
- PPIB (peptidylprolyl isomerase B)
- GNL3 (G protein nucleolar 3)
- EIF3I (eukaryotic translation initiation factor 3 subunit I)
- PPP1R14B (protein phosphatase 1 regulatory inhibitor subunit 14B)
- CCT3 (chaperonin containing TCP1 subunit 3)
- MYDGF (myeloid derived growth factor)
- RPN1 (ribophorin I)
- HYAL2 (hyaluronidase 2)
- CCT6A (chaperonin containing TCP1 subunit 6A)
- ALDH18A1 (aldehyde dehydrogenase 18 family member A1)
- PRMT5 (protein arginine methyltransferase 5)
- SLC52A2 (solute carrier family 52 member 2)
- OSTC (oligosaccharyltransferase complex non-catalytic subunit)
- SURF4 (surfeit 4)
- PES1 (pescadillo ribosomal biogenesis factor 1)
- LRRC42 (leucine rich repeat containing 42)
- TCTN3 (tectonic family member 3)
- EIF4EBP1 (eukaryotic translation initiation factor 4E binding protein 1)
- CCT7 (chaperonin containing TCP1 subunit 7)
- SPR (sepiapterin reductase)
- C1QBP (complement C1q binding protein)
- TNFRSF10B (TNF receptor superfamily member 10b)
- NME1 (NME/NM23 nucleoside diphosphate kinase 1)
- IMPDH2 (inosine monophosphate dehydrogenase 2)
- CDK4 (cyclin dependent kinase 4)
- MANF (mesencephalic astrocyte derived neurotrophic factor)
- FLOT2 (flotillin 2)
- PHLDA2 (pleckstrin homology like domain family A member 2)
- STEAP1 (STEAP family member 1)
- TMED9 (transmembrane p24 trafficking protein 9)
- POFUT1 (protein O-fucosyltransferase 1)
- CCT4 (chaperonin containing TCP1 subunit 4)
- HSP90B1 (heat shock protein 90 beta family member 1)
- CCT5 (chaperonin containing TCP1 subunit 5)
- ENO1 (enolase 1)
- IPO4 (importin 4)
- TXNRD1 (thioredoxin reductase 1)
- ULBP3 (UL16 binding protein 3)
- AHCY (adenosylhomocysteinase)
